Organism: Arabidopsis thaliana
Source: Gene Ontology annotations
Aspect: molecular function
Evidence codes: IBA biological aspect of ancestor; IEA electronic annotation

Genes annotated directly (3):
- AT3G44190 (FAD/NAD(P)-binding oxidoreductase family protein): enables, IBA
- AT5G22140 (FAD/NAD(P)-binding oxidoreductase family protein): enables, IBA
- ETFQO (electron-transfer flavoprotein:ubiquinone oxidoreductase): enables, IEA; IBA

GO term: electron-transferring-flavoprotein dehydrogenase activity
Catalysis of the reaction: a ubiquinone + reduced [electron-transfer flavoprotein] = a ubiquinol + H+ + oxidized [electron-transfer flavoprotein].
Identifier: GO:0004174
Parent terms: is a electron transfer activity; is a oxidoreductase activity, acting on the CH-NH group of donors, quinone or similar compound as acceptor
